# hsa-miR-3200-5p

Organism: Homo sapiens
Source: Harmonizome dataset TargetScan Predicted Conserved microRNA Targets
Set type: microRNA
Association: target gene-microRNA associations predicted using conserved miRNA seed sequences
Measurement: association by computational motif search

Genes (239):
FOS, TMEM39A, POGLUT1, LRRC31, SENP1, TENT4A, FAHD1, RAD17, SP8, VPS26A, SENP7, XKR9, FAR2, KCNC4, ZSCAN12, RBFOX1, ALDH3A2, THAP3, ZZZ3, IGSF3, ZYG11B, C1orf21, PRRG4, CYTH3, ACVR2A,
FOXP2, ADCY7, MAML1, PTPN11, VEPH1, CLDN11, GAREM1, PPP1R12A, FGF5, LCOR, ATP6V1A, TSPAN9, UNC5C, ANO6, NUP153, SSTR2, DLC1, ID1, STARD3NL, RALGAPB, DCBLD2, ZNF24, MYOZ2, ZNF654, COG6,
GK5, FAM168B, ATOSB, GRIA4, SYNPO2, CYB5D2, ZBTB7A, PRRT4, OPRK1, PBX2, GRID1, COPS3, TMEM245, RASSF3, SLITRK3, STARD9, DDX3X, TIA1, DSE, CAPRIN1, HAUS2, TANC2, ACSL3, SP4, FZD3,
WIPF2, TNIP1, JDP2, DIO1, HDAC1, ATF3, SFRP2, AQP4, NFE2L1, CSTF1, MAP3K3, LUC7L3, MFHAS1, ANKRD6, ACTN4, PAFAH1B2, LEMD3, CHIC1, GALNT15, MXD4, RUNX1T1, ABL2, SMPD3, GRAMD2B, FOXRED2,
STAT5B, ARID3B, AFF1, GDF6, SLC25A53, PTPRT, SPICE1, BCAS1, INTS6, HUWE1, FBXL2, STX16, PURB, PCDH7, RGS7BP, LRRTM2, MAGED1, MAPK1IP1L, LRRC1, CDV3, ENTPD7, EMP1, ST13, SLC4A4, KLRG1,
VPS37A, EGR2, EBF2, PPARGC1B, RASGRP1, MKRN2, YIPF6, ARHGAP21, AAK1, CCND2, UNC5D, SCN7A, CCDC178, USP34, SSC4D, SNX9, IFT46, NPAS3, MAP3K20, PKNOX1, PBX1, ARK2N, C12orf42, KPNA3, AGAP3,
ADAR, B3GNT1, HAPSTR1, MSL1, NEURL1B, SLC4A8, YPEL2, TTBK1, BACH2, FOXO1, DIRAS2, DCUN1D3, KCNJ10, FOXJ3, SLC71A2, FBXO42, SLC7A14, VASH2, APLF, XIAP, GPR155, CXCR5, PRR18, HNRNPA2B1, STIM1,
NKIRAS2, VTI1A, RALGPS1, TMEM135, ABLIM1, SLC12A6, FBRSL1, PTMS, BCAP29, EPB41L5, BRPF3, ARHGEF37, SYNCRIP, LTBP2, SUB1, ATP2B4, TET3, ONECUT2, PDE7B, GDNF, WWC1, INPP5B, LIN28B, SRL, GPD1,
CACNG2, RAB11FIP1, MCTP2, ATP9A, BAZ2A, HLF, ESRRG, CACNA2D2, NR3C1, ASPNAT, ZNF592, TMEM178B, PRKAA1, IGF1R, MYO5A, BRWD3, WNT5A, LGSN, AEBP2, PPP1R9A, SLITRK4, KATNAL1, RASAL2, MAFG, ELAVL2,
TOR1AIP2, NEMP1, TMTC1, NSL1, PRKCA, KCNA1, CLCN5, IFFO2, ZNRF3, VAMP4, UBN2, BCL11A, ITGB8, SSR1

Link: http://www.targetscan.org/cgi-bin/targetscan/vert_70/targetscan.cgi?mirg=hsa-miR-3200-5p
